Microcephaly-short stature-intellectual disability-facial dysmorphism syndrome
Homo sapiens, Orphanet rare diseases and associated genes

Microcephaly-short stature-intellectual disability-facial dysmorphism syndrome is a rare genetic malformation syndrome with short stature characterized by postnatal microcephaly, failure to thrive and short stature, global developmental delay and intellectual disability, hypotonia, dysmorphic features (short nose, depressed nasal bridge, low set ears, short neck, clinodactyly and cutaneous syndactyly of T2-3 at birth and broad forehead, midface retrusion, epicanthal folds, laterally sparse eyebrows, short nose, long philtrum, widely spaced teeth, micrognathia and coarsening of facial features later in life). Other associated features include postnatal transient generalized edema, myopia, strabismus, hypothyroidism.

Identifier: ORPHA:423306
Parent terms: is a Malformation syndrome with short stature; is a Multiple congenital anomalies/dysmorphic syndrome-intellectual disability; is a Genetic multiple congenital anomalies/dysmorphic syndrome-intellectual disability; is a Genetic malformation syndrome with short stature

Associated genes (1):
- QARS1 (glutaminyl-tRNA synthetase 1): disease-causing germline mutation(s), PMID:28620870
